# Zfp189 (zinc finger protein 189)

Organism: Mus musculus
Source: DoRothEA, low-confidence levels D and E
Confidence scale: A (highest, curated) to E (lowest, predicted from motifs or co-expression)

Confidence E, positive mode of regulation (76):
- 1700123O20Rik (RIKEN cDNA 1700123O20 gene)
- Adipor2 (adiponectin receptor 2)
- Ado (2-aminoethanethiol dioxygenase)
- Aldob (aldolase B, fructose-bisphosphate)
- Alkbh1 (alkB homolog 1, histone H2A dioxygenase)
- Appbp2 (amyloid beta precursor protein binding protein 2)
- Arl14ep (ADP-ribosylation factor-like 14 effector protein)
- Armc12 (armadillo repeat containing 12)
- Auh (AU RNA binding protein/enoyl-coenzyme A hydratase)
- Azin1 (antizyme inhibitor 1)
- Birc2 (baculoviral IAP repeat-containing 2)
- Btbd3 (BTB domain containing 3)
- Cbll1 (Cbl proto-oncogene like 1)
- Ccdc68 (coiled-coil domain containing 68)
- Cgrrf1 (cell growth regulator with ring finger domain 1)
- Crebl2 (cAMP responsive element binding protein-like 2)
- Exoc8 (exocyst complex component 8)
- Fam13b (family with sequence similarity 13, member B)
- Fbh1 (F-box DNA helicase 1)
- Fbxo28 (F-box protein 28)
- Fkbp5 (FK506 binding protein 5)
- Ggps1 (geranylgeranyl diphosphate synthase 1)
- Golph3 (golgi phosphoprotein 3)
- Helq (helicase, POLQ-like)
- Hps5 (HPS5, biogenesis of lysosomal organelles complex 2 subunit 2)
- Il6st (interleukin 6 signal transducer)
- Jrkl (Jrk-like)
- Kank1 (KN motif and ankyrin repeat domains 1)
- Klhl8 (kelch-like 8)
- Klhl9 (kelch-like 9)
- Lig4 (ligase IV, DNA, ATP-dependent)
- Lpin1 (lipin 1)
- Med17 (mediator complex subunit 17)
- Mrpl50 (mitochondrial ribosomal protein L50)
- Ndufaf7 (NADH:ubiquinone oxidoreductase complex assembly factor 7)
- Oat (ornithine aminotransferase)
- Osbpl11 (oxysterol binding protein-like 11)
- Pkm (pyruvate kinase, muscle)
- Prdx6 (peroxiredoxin 6)
- Prdx6b (peroxiredoxin 6B)
- Ptpdc1 (protein tyrosine phosphatase domain containing 1)
- Pwwp3b (PWWP domain containing 3B)
- Rbm18 (RNA binding motif protein 18)
- Rbm48 (RNA binding motif protein 48)
- Rhobtb3 (Rho-related BTB domain containing 3)
- Rnf125 (ring finger protein 125)
- Rnf14 (ring finger protein 14)
- Sacm1l (SAC1 suppressor of actin mutations 1-like (yeast))
- Senp2 (SUMO/sentrin specific peptidase 2)
- Shroom1 (shroom family member 1)
- Slc25a18 (solute carrier family 25 (mitochondrial carrier), member 18)
- Slc30a5 (solute carrier family 30 (zinc transporter), member 5)
- Slc35b3 (solute carrier family 35, member B3)
- Sort1 (sortilin 1)
- Tab3 (TGF-beta activated kinase 1/MAP3K7 binding protein 3)
- Tex2 (testis expressed gene 2)
- Tmem245 (transmembrane protein 245)
- Topors (topoisomerase I binding, arginine/serine-rich)
- Tor1aip2 (torsin A interacting protein 2)
- Txlng (taxilin gamma)
- Txnl4b (thioredoxin-like 4B)
- Ubxn2b (UBX domain protein 2B)
- Utp14a (UTP14A small subunit processome component)
- Utp14b (UTP14B small subunit processome component)
- Wdr44 (WD repeat domain 44)
- Wdr5b (WD repeat domain 5B)
- Zdbf2 (zinc finger, DBF-type containing 2)
- Zfand1 (zinc finger, AN1-type domain 1)
- Zfp24 (zinc finger protein 24)
- Zfp263 (zinc finger protein 263)
- Zfp281 (zinc finger protein 281)
- Zfp39 (zinc finger protein 39)
- Zfp518b (zinc finger protein 518B)
- Zfp780b (zinc finger protein 780B)
- Zfp790 (zinc finger protein 790)
- Zkscan5 (zinc finger with KRAB and SCAN domains 5)
